Organism: Homo sapiens
Source: Enrichr library Virus-Host PPI P-HIPSTer 2020
Set type: human proteins that interact, or are predicted to interact, with a virus or viral protein
Resource: http://phipster.org/

Genes (12):
FN1, B2M, STAT3, PFAS, PSMD4, VCAM1, ELAVL1, APP, GRB2, CD8A, SRC, STAT1

Gene list: Human adenovirus 16 ORF3 (gene: E4)
